Compound: Phytic acid
Species: Homo sapiens
Database: DSigDB
Evidence: text mining of abstracts

Genes named with it (19):
- ACE (angiotensin I converting enzyme): PMID 23436522, 21921421, 21921421, 24795309, 20801536
- ALB (albumin): PMID 24425932, 21508424, 19906143, 24752382, 21664403, 23076820
- APRT (adenine phosphoribosyltransferase): PMID 24756200, 22100429, 23240582, 23586045, 20599570
- ATP1B1 (ATPase Na+/K+ transporting subunit beta 1): PMID 20371601, 21949122, 21576265, 22064466, 23240582, 21441902
- ATP8A2 (ATPase phospholipid transporting 8A2): PMID 20058927, 24756200, 22303277, 22684075, 23077788, 21576265
- AURKB (aurora kinase B): PMID 24165122, 21262846, 21856774, 21856774, 23682967, 24611020
- CASP3 (caspase 3): PMID 24317430, 21331377, 21819680, 20127021, 24870784, 19544333
- CTSH (cathepsin H): PMID 25099122, 22069620, 23484044, 20628577, 21317893, 21095570
- DDX19B (DEAD-box helicase 19B): PMID 20371601, 21949122, 21576265, 22064466, 24275432, 21441902
- GLE1 (GLE1 RNA export mediator): PMID 20371601, 21949122, 21576265, 22064466, 24275432, 21441902
- HBB (hemoglobin subunit beta): PMID 20058927, 21674809, 22308939, 21806075, 21806075, 21703224
- INS (insulin): PMID 22378363, 21537061, 21912370, 24416420, 21878680, 24611020
- IP6K3 (inositol hexakisphosphate kinase 3): PMID 20645182, 24956979, 21262846, 21078964, 24657168, 20980661
- IPPK (inositol-pentakisphosphate 2-kinase): PMID 23844166, 24908508, 24463774, 24463774, 22733447, 22684075
- LNPEP (leucyl and cystinyl aminopeptidase): PMID 20739710, 24324874, 22938099, 24595918, 21294512, 21294512
- PPIP5K1 (diphosphoinositol pentakisphosphate kinase 1): PMID 21554757, 24956979, 23221481, 24865181, 23682967, 24416420
- PRSS3 (serine protease 3): PMID 22629143, 22419378, 21538247, 23017415, 22173927, 20307081
- TP53 (tumor protein p53): PMID 20364585, 21262846, 21078964, 21078964, 24657168, 24870784
- WDTC1 (WD and tetratricopeptide repeats 1): PMID 24756200, 23077788, 23240582, 21576266, 23586045, 24865181
